Organism: Schizosaccharomyces pombe
Source: PomBase single-locus phenotype annotations

Genes whose perturbation gives this phenotype (1):
- erd1 (EXS domain-containing protein): erd1delta (deletion, microscopy) PMID:33536395

Further genes annotated to more specific terms (12):
dsc1, dsc3, dsc4, gpp74, mga2, mnn9, ncs1, och1, pik1, sar1, spo14, ubc4

Phenotype: decreased protein localization to Golgi apparatus
A cell phenotype observed in the vegetative growth phase of the life cycle in which the localization of a protein to the Golgi apparatus is decreased.
Identifier: FYPO:0004786
Synonyms: decreased protein localisation to Golgi apparatus; decreased protein localization to Golgi apparatus during vegetative growth; reduced protein localization to Golgi apparatus
Parent terms: is a abnormal protein localization to Golgi apparatus
Child terms with annotated genes: decreased protein localization to Golgi apparatus, with protein mislocalized to endoplasmic reticulum (8); decreased protein localization to Golgi apparatus, with protein mislocalized to vacuole (3); decreased protein localization to Golgi apparatus, with protein mislocalized to cytosol (2)
